detection of peptidoglycan
Sus scrofa, Gene Ontology annotations

The series of events in which a peptidoglycan stimulus is received by a cell and converted into a molecular signal. Peptidoglycan is a bacterial cell wall macromolecule.

Identifier: GO:0032499
Parent terms: is a detection of molecule of bacterial origin; is a response to peptidoglycan
Aspect: biological process
Evidence codes: IEA electronic annotation

Genes annotated directly (1):
- TREM2 (triggering receptor expressed on myeloid cells 2): involved in, IEA
